Organism: Homo sapiens
Source: Harmonizome dataset GeneRIF Biological Term Annotations
Set type: biological term
Association: gene-biological term associations from literature-supported statements describing functions of genes
Measurement: association by literature curation

Genes (8):
ABCB1 CHRNB2 CYP2D6 DRD2 HTR3B HTR3C MAOA OPRM1

Gene set: nausea
A sensation of unease in the stomach together with an urge to vomit. (Human Phenotype Ontology, HP_0002018)
